PMC6355829-mmc6.xlsx-4 Common Up-Regulated In treat-Unnamed 0
Homo sapiens, Enrichr library Rummagene signatures

Study: PMC6355829
Set type: gene sets mined from supplementary tables of open-access papers
Resource: https://rummagene.com/

Labelled up (39):
ARRDC3, ATF3, BRD2, CBX4, CCNL1, CITED2, EIF4A2, EPHB3, FOS, FOSB, GADD45A, GADD45B, HBEGF, HNRNPA1, HNRNPA1L2, HNRNPA1L3, HOXA6, ICAM5, ID2, IER5L, JUN, KLF10, KLF4, MED26, MYLIP,
NR4A2, OVOL1, PLK2, RGS16, RND1, RSRP1, SERTAD1, SGK1, SIK1, SNAI1, SOCS3, TSPYL2, VAMP1, ZC3H12A
